Organism: Homo sapiens
Source: Alliance of Genome Resources disease annotations
Evidence codes: IAGP association of genotype and phenotype; IEA electronic annotation; IEP expression pattern

Associated genes (6):
- ANTXR1 (ANTXR cell adhesion molecule 1): marker, IEP PMID:21965755
- BARHL1 (BarH like homeobox 1): marker, IEP PMID:28956815
- FRMD3 (FERM domain containing 3): implicated via orthology, IEA based on Frmd3 (Mmu)
- KDM6A (lysine demethylase 6A): implicated, IAGP PMID:32923150
- TP73 (tumor protein p73): marker, IEP PMID:17446929
- ULK3 (unc-51 like kinase 3): implicated via orthology, IEA based on ATG1 (Sce)

Disease: triple-negative breast cancer
A breast cancer that is characterized by the absence of estrogen, progresterone and HER2 (EBBR2) receptors.
Identifier: DOID:0060081
Synonyms: HR-/HER2- breast cancer; HR-negative/HER2-negative breast cancer; human epidermal growth factor receptor 2 negative/hormone receptor negative breast cancer; TNBC; triple-negative breast cancer (TNBC / HR-/HER2-); triple-receptor negative breast cancer
Parent terms: is a HER2 negative breast cancer; is a hormone receptor-negative breast cancer
